magnesium:sodium antiporter activity
Homo sapiens, Gene Ontology annotations

Catalysis of the reaction: Na+(in) + Mg2+(out) = Na+(out) + Mg2+(in).

Identifier: GO:0061768
Parent terms: is a sodium ion transmembrane transporter activity; is a magnesium ion transmembrane transporter activity; is a metal cation:monoatomic cation antiporter activity
Aspect: molecular function
Evidence codes: IDA direct assay; IMP mutant phenotype

Genes annotated directly (2):
- SLC41A1 (solute carrier family 41 member 1): enables, IMP PMID:22031603; IMP PMID:23661805; IMP PMID:23976986
- SLC41A3 (solute carrier family 41 member 3): enables, IDA PMID:27302215
